Gene set: cad&sleep gene list
Species: Homo sapiens
Database: Enrichr library Enrichr Users Contributed Lists 2020
Set type: gene lists contributed by users
Resource: https://maayanlab.cloud/Enrichr

Genes (21):
SLC44A2, DAGLB, LINGO2, ATP2B1, BCAP29, KCTD8, LINC02210-CRHR1, KCTD16, INTS8, LRMDA, LINGO4, FCHO1, MSL2, KCNH1, ITIH4, CRHR1, KLHL29, TTC28, IPO9, IGF2BP1, MRAS
